RABGAP1
Homo sapiens, miEAA, NPInter mature

microRNAs (58):
- hsa-miR-301b-3p
- hsa-miR-504-5p
- hsa-miR-545-3p
- hsa-miR-548p
- hsa-miR-1226-3p
- hsa-miR-92a-2-5p
- hsa-miR-616-3p
- hsa-miR-1825
- hsa-miR-15a-3p
- hsa-miR-656-3p
- hsa-miR-373-3p
- hsa-miR-626
- hsa-miR-643
- hsa-miR-487a-3p
- hsa-miR-497-3p
- hsa-miR-130a-3p
- hsa-miR-195-3p
- hsa-miR-103a-2-5p
- hsa-miR-4287
- hsa-miR-28-3p
- hsa-miR-628-3p
- hsa-miR-1228-3p
- hsa-miR-146b-3p
- hsa-miR-187-3p
- hsa-miR-16-1-3p
- hsa-miR-27a-3p
- hsa-miR-424-3p
- hsa-miR-549a-3p
- hsa-miR-141-3p
- hsa-miR-561-3p
- hsa-miR-376c-3p
- hsa-miR-15b-3p
- hsa-miR-627-5p
- hsa-miR-514b-3p
- hsa-miR-130b-3p
- hsa-miR-224-3p
- hsa-miR-27b-3p
- hsa-miR-329-3p
- hsa-miR-514a-3p
- hsa-miR-29a-3p
- hsa-miR-511-5p
- hsa-miR-600
- hsa-miR-603
- hsa-miR-548v
- hsa-miR-148a-3p
- hsa-miR-362-3p
- hsa-miR-1276
- hsa-miR-556-3p
- hsa-miR-100-3p
- hsa-miR-4295
- hsa-miR-4312
- hsa-miR-301a-3p
- hsa-miR-93-3p
- hsa-miR-1283
- hsa-miR-623
- hsa-miR-125b-2-3p
- hsa-miR-548u
- hsa-miR-454-3p
